PMC5464771-elife-23190-fig1.xlsx-Venn Analysis - Up-regulated-851 Elements Included Exclusively In 100 kPa
Homo sapiens, Enrichr library Rummagene signatures

Study: PMC5464771
Set type: gene sets mined from supplementary tables of open-access papers
Resource: https://rummagene.com/

Labelled up (752):
AACS, ABCD3, ACAD9, ACADM, ACD, ACO2, ACOT13, ACOT9, ACTG1, ACTR1B, ADCY3, ADNP2, ADSL, AEBP1, AGMAT, AGO2, AGPAT3, AIF1, AIMP1, AK6, AKIP1, ALDOA, ALG5, ALG8, ALG9,
ALKBH2, ALMS1, ANAPC10, ANKRD52, AP1S3, AP2S1, AP3S1, APP, APRT, AQR, ARF1, ARF4, ARL4A, ARMC6, ARPC1B, ASCC2, ASNSD1, ASRGL1, ATF3, ATG3, ATP11A, ATP13A2, ATP5F1A, ATP5F1C, ATP5F1D,
ATP5ME, ATP5PF, ATP5PO, ATP6V0E1, ATPAF1, AUP1, AURKAIP1, B3GALNT2, BAG1, BAG6, BBLN, BCAT2, BCL7A, BCL7C, BCS1L, BICD1, BLOC1S2, BLOC1S5, BLTP2, BOLA2, BOLA2B, BRD2, BSG, BTG3, BUB3,
CABLES1, CABLES2, CACYBP, CALML4, CAMK1, CAMKK2, CAP1, CARS1, CASZ1, CAVIN3, CBR1, CBR3, CBX1, CBX5, CCDC117, CCDC138, CCDC15, CCDC167, CCDC34, CCDC77, CCDC9, CCNB1IP1, CCNB2, CCR4, CCR8,
CD226, CDC23, CDC25C, CDCA3, CDK2AP2, CDK5, CDK8, CDKN2C, CDKN2D, CENPA, CENPI, CENPK, CENPS, CENPS-CORT, CEP135, CEP72, CEP78, CFAP298, CHAMP1, CHCHD1, CHEK2, CHERP, CHST14, CHST7, CHTF18,
CIAO2A, CIAO2B, CIITA, CISD1, CLIC1, CLPP, CMAS, CMPK1, CMTR2, CNBP, CNKSR2, CNOT1, CNOT10, COA6, COA7, COG2, COG8, COPB2, COPE, COPS9, COX17, COX18, COX5B, COX7B, COX8A,
CPNE2, CPOX, CPSF4, CREB3, CRKL, CRLS1, CSK, CSRP1, CTSH, CTSW, CWC22, CXCL13, CYB5A, CYB5D1, CYB5R3, CYRIB, CZIB, DAD1, DCAF13, DCPH1, DCTD, DCTN6, DCXR, DDX1, DDX20,
DDX41, DDX46, DDX50, DDX54, DENR, DEPDC1B, DERL3, DFFA, DHRS11, DHRSX, DHX30, DHX32, DMAC2, DNAJA2, DNAJA3, DNAJB5, DNAJC18, DNAJC6, DNAJC8, DNPH1, DNTTIP1, DPM1, DPY19L1, DR1, DRG1,
DROSHA, DTD1, DUS1L, DUSP14, DUSP7, DYNLL1, E2F3, EBI3, EBPL, ECE1, ECE2, ECSIT, EEF1A1, EEF1A1P5, EGR3, EIF2B1, EIF2B2, EIF3D, EIF3M, EIF4G2, ELK1, ELOF1, ELOVL1, ELP5, EMD,
EMP3, ENTREP3, EPRS1, ERCC1, ERCC6L, ERG28, EXOSC7, FAAP100, FAH, FAM162A, FAM174C, FAM216A, FANCE, FASTKD1, FASTKD3, FBXO4, FBXO43, FCF1, FDXACB1, FECH, FEM1A, FIBP, FKBP11, FKBP15, FKBP2,
FLNA, FOSL1, FRG1, FSD1, FUOM, FZD6, GADD45GIP1, GAN, GAPDH, GAR1, GCA, GCDH, GDI2, GEMIN2, GEMIN5, GEMIN7, GFM2, GHITM, GIT1, GLE1, GLO1, GLRX5, GMPPB, GNL1, GNPTAB,
GOLIM4, GON7, GPANK1, GPD2, GPR6, GPS1, GPSM2, GPX1, GRAMD2B, GRSF1, GSS, GTF3A, GTF3C2, GTF3C4, GTF3C5, GUSB, H2AC18, H2AC19, H2AC21, H2AC4, H2AC8, H2AX, H2BC13, H2BC5, H3-3A,
H3-5, H3C13, H3C14, H3C15, HACD2, HADH, HARS1, HAUS1, HAUS3, HAUS4, HAX1, HDAC2, HDDC2, HDGF, HEBP1, HEXB, HGH1, HIRIP3, HLA-DRB1, HLA-DRB3, HLA-DRB4, HLA-DRB5, HMGB1, HMGB2, HNRNPL,
HPDL, HPF1, HPS6, HSBP1, HSDL2, HSPB1, HTRA2, IARS2, ICE2, IDH3B, IFI27, IFI27L1, IFI27L2, IFI30, IFI35, IFT46, IKBIP, IL13, IL17A, IL1A, IL3, IMP3, INF2, INO80C, INPP4B,
INSL3, INTS11, INTS13, IQGAP1, IRF1, ISCA1, ITGAM, ITGB1BP1, ITGB3BP, ITM2A, ITPA, JAGN1, JPT1, JTB, KAT2A, KATNB1, KBTBD8, KCNH4, KCNN4, KDM6B, KEAP1, KHDRBS1, KIAA0040, KIAA0930, KIAA1143,
KIF18B, KIF21A, KIF22, KIF3B, KIF4A, KIF4B, KLHDC3, KLHL26, KLHL8, KMT5A, KPNA3, L3MBTL2, LACTB2, LAMTOR5, LARP1B, LCMT2, LCP1, LIMK1, LLGL1, LMF2, LNPK, LONP1, LPCAT1, LPCAT3, LRRC42,
LRRC45, LRRC8B, LSM1, LSM11, LSM2, LSM5, M6PR, MAFG, MAGOH, MANEA, MAP9, MAPDA, MAPKAPK5, MBIP, MBNL3, MBOAT7, MDC1, MDH1, MDN1, MED11, MED31, METAP1, METTL18, METTL5, MEX3D,
MIEF1, MIIP, MIMS1, MIS12, MIX23, MLX, MMAA, MMGT1, MND1, MOB1A, MOCS2, MOCS3, MPND, MPV17L2, MRPL16, MRPL19, MRPL2, MRPL20, MRPL21, MRPL35, MRPL39, MRPL45, MRPL46, MRPL51, MRPL9,
MRPS25, MRPS27, MRPS33, MRPS5, MRPS9, MT1X, MT2A, MTF1, MTX2, MVD, MYDGF, MYG1, MZT1, NAA20, NAA38, NAGK, NANP, NARS2, NCAPD2, NCAPH2, NCBP2, NCBP2L, NCOA3, NCOA4, NCOA7,
NDUFA1, NDUFA11, NDUFA9, NDUFB1, NDUFB10, NDUFB11, NDUFB2, NDUFB3, NDUFS3, NDUFS5, NDUFV1, NECTIN3, NEIL3, NEK4, NEK6, NEK7, NFKBIE, NIF3L1, NIPA1, NKIRAS2, NKRF, NLRP2, NLRP7, NMD3, NOL9,
NOP10, NOP9, NPHP4, NRBF2, NRROS, NTAN1, NUDCD2, NUDT1, NUDT14, NUDT5, NUP210, NUP37, NUP43, NUP50, NVL, OGFOD3, OPA1, ORC3, ORMDL2, PABPC4, PAF1, PAFAH1B3, PARP1, PARP2, PCCB,
PCNT, PDAP1, PDCD1LG2, PDE4A, PDE4B, PDHA1, PDIA4, PDLIM5, PDXP, PDZD11, PEBP1, PELP1, PEMT, PFDN1, PFKP, PGM2, PHAF1, PHAX, PHKA1, PHLPP2, PI4K2B, PIP5K1B, PKNOX1, PKP4, PLCXD1,
PLEKHJ1, PLGRKT, PLRG1, PLS1, PMPCA, PMVK, POGLUT2, POLD1, POLD3, POLR2B, POLR2L, POLR3C, POLR3E, PPIB, PPID, PPIP5K1, PPP2R2A, PPP2R3C, PPP5C, PRADC1, PRDX2, PRDX6, PRPF31, PRPF8, PRPS1,
PRRC2A, PRRG4, PRXL2A, PSENEN, PSMB4, PSMB8, PSMB9, PSMC5, PSME1, PSMG2, PTGIR, PTPDC1, PTPMT1, PTPN1, PUS1, PUS3, QTRT1, R3HDM1, RAB1A, RAB27A, RAB5C, RABEPK, RABL6, RAD51D, RAD54B,
RAE1, RALY, RAP1GDS1, RB1, RBFA, RBM10, RBM15B, RBM18, RBM19, RBM27, RBM42, RCOR1, RECQL, RECQL4, REEP4, RGL1, RGS9, RHNO1, RHOA, RIBC2, RIDA, RILPL2, RMI1, RMI2, RNASEH2C,
RNF126, RNF167, RNF224, RNF26, RNF34, ROCK2, RPA1, RPA3, RPAP3, RPF1, RPGRIP1L, RPL10A, RPL15, RPL24, RPL3, RPL35A, RPL39L, RPL4, RPL9, RPP21, RPRD1B, RPS13, RPS17, RPS19BP1, RPS21,
RPS24, RPS5, RPS6, RPS9, RRM2, RRP1B, RSPRY1, RSRC1, RTCA, RUMY1, RUMY2, RUMY3, RUMY4, RUVBL1, RWDD1, S1PR2, SAC3D1, SAMD1, SAP30, SCAF4, SCML2, SDHB, SEC23IP, SELENOW, SEMA4A,
SEMA7A, SENP5, SETD3, SF3B6, SFT2D1, SFXN5, SGCB, SHMT1, SIMC1, SIRAL1, SIRT6, SLC15A4, SLC16A13, SLC25A14, SLC25A15, SLC25A34, SLC30A4, SLC30A5, SLC35B1, SLC35C1, SLC39A3, SLC39A9, SLC52A1, SLC52A2, SLX9,
SMARCA2, SMARCA5, SMG5, SMG8, SMIM15, SMIM20, SMN1, SMN2, SNAPC5, SNRNP27, SNRPD2, SNTB1, SNUPN, SNX8, SOAT1, SOCS7, SPC24, SPCS1, SPIN4, SPR, SPRYD7, SPTLC1, SRBD1, SREBF2, SRGAP2,
SRI, SRP54, SRP9, SRSF3, SRSF9, SRXN1, SS18L2, SSB, SSX2IP, STAP2, STARD3NL, STK38L, SUB1, SUCLA2, SUCLG1, SUGT1, SUMO2, SUPT4H1, SURF2, SURF6, TIGAR, TLNRD1, TMEM273, TSLIG3B, UQCC4,
WDCP, XTBD1
